Gene list: angle
Species: Homo sapiens
Database: Harmonizome dataset GeneRIF Biological Term Annotations
Set type: biological term
Association: gene-biological term associations from literature-supported statements describing functions of genes
Measurement: association by literature curation

Genes (76):
ABCB1, ABCC5, AMBP, APEX1, APOA4, APOBEC3G, APOE, APP, ASB10, BCAM, CALCRL, CAT, CAV1, CAV2, CDH1, CDKN2B-AS1, COL1A1, COL8A1, COL8A2, CP, CRYAB, CYP1B1, CYP46A1, DHX36, DNMT3B,
EDN1, ELN, ENG, ESR2, FAS, FASLG, FN1, GSTM1, GSTP1, HGF, HSPA4, HSPA5, HTT, IL1A, IL1B, IL6, ITGA1, LOXL1, LTBP2, LTF, MFRP, MMP1, MMP9, MTHFR, MYOC,
NBN, NOS3, NRG2, OPA1, OPTN, PADI2, PCMTD1, PCOLCE, PDIA2, PEX14, PEX5, RPA1, SLC9A1, SPARC, ST18, TBK1, TBP, TIMP1, TMCO1, TNF, TP53, TRPM5, VAV2, VAV3, VSX2,
WDR36
